Organism: Mus musculus
Source: Gene Ontology annotations
Aspect: cellular component
Evidence codes: IDA direct assay

Genes annotated directly (13):
- Cfap126 (cilia and flagella associated protein 126): is active in, IDA (part of sperm; part of sperm flagellum) PMID:37295417; IDA PMID:37865089; IDA PMID:37989994
- Cfap144 (cilia and flagella associated protein 144): is active in, IDA (part of sperm; part of sperm flagellum) PMID:37295417
- Cfap20 (cilia and flagella associated protein 20): is active in, IDA (part of sperm; part of sperm flagellum) PMID:37295417; IDA PMID:37865089; IDA PMID:37989994
- Cfap210 (cilia and flagella associated protein 210): is active in, IDA (part of sperm; part of sperm flagellum) PMID:37295417; IDA PMID:37865089; IDA PMID:37989994
- Cfap276 (cilia and flagella associated protein 276): is active in, IDA (part of sperm; part of sperm flagellum) PMID:37295417; IDA PMID:37865089; IDA PMID:37989994
- Cfap45 (cilia and flagella associated protein 45): is active in, IDA (part of sperm; part of sperm flagellum) PMID:37295417; IDA PMID:37865089; IDA PMID:37989994
- Cfap52 (cilia and flagella associated protein 52): is active in, IDA (part of sperm; part of sperm flagellum) PMID:37295417; IDA PMID:37865089; IDA PMID:37989994
- Cfap77 (cilia and flagella associated protein 77): is active in, IDA (part of sperm; part of sperm flagellum) PMID:37295417; IDA PMID:37989994
- Cfap90 (cilia and flagella associated protein 90): is active in, IDA (part of sperm; part of sperm flagellum) PMID:37295417
- Enkur (enkurin, TRPC channel interacting protein): is active in, IDA (part of sperm; part of sperm flagellum) PMID:37295417; IDA PMID:37865089; IDA PMID:37989994
- Pacrg (PARK2 co-regulated): is active in, IDA (part of sperm; part of sperm flagellum) PMID:37295417; IDA PMID:37865089; IDA PMID:37989994
- Spmip10 (sperm microtubule inner protein 10): is active in, IDA (part of sperm; part of sperm flagellum) PMID:37295417; IDA PMID:37989994
- Tektl1 (tektin like 1): is active in, IDA (part of sperm; part of sperm flagellum) PMID:37295417; IDA PMID:37865089; IDA PMID:37989994

GO term: axonemal B tubule inner sheath
A structural network of microtubule inner proteins (MIPs) located inside the lumen of the B tubule of the axonemal microtubule doublet that helps stabilize the B tubule.
Identifier: GO:0160112
Parent terms: is a cellular anatomical structure; part of A axonemal microtubule; part of axonemal microtubule doublet inner sheath
